Populus alba: curated Gene Ontology annotations
Source: UniProt-GOA
Evidence codes: IDA direct assay; IEP expression pattern

isoprene synthase activity (molecular function, GO:0034009)
- ISPS (Isoprene synthase, chloroplastic): enables, IDA PMID:15848197

magnesium ion binding (molecular function, GO:0000287)
- ISPS: enables, IDA PMID:15848197

chloroplast (cellular component, GO:0009507)
- ISPS: located in, IDA PMID:15848197

cellular response to absence of light (biological process, GO:0071485)
- ISPS: involved in, IEP PMID:15848197

cellular response to light stimulus (biological process, GO:0071482)
- ISPS: involved in, IEP PMID:15848197

dimethylallyl diphosphate metabolic process (biological process, GO:0050993)
- ISPS: involved in, IDA PMID:15848197

isopentenyl diphosphate biosynthetic process, methylerythritol phosphate pathway (biological process, GO:0019288)
- ISPS: involved in, IDA PMID:15848197

response to cold (biological process, GO:0009409)
- ISPS: involved in, IEP PMID:15848197

response to heat (biological process, GO:0009408)
- ISPS: involved in, IEP PMID:15848197
